Organism: Homo sapiens
Source: DisGeNET, curated associations
Class: Disease or Syndrome

Associated genes (15):
- DDIT3 (DNA damage inducible transcript 3): score 0.50; CTD; 1 papers
- EDN1 (endothelin 1): score 0.50; CTD; 1 papers
- F2 (coagulation factor II, thrombin): score 0.50; CTD; 1 papers
- VIM (vimentin): score 0.50; CTD; 1 papers
- NES (nestin): score 0.50; CTD; 1 papers
- NPHS2 (NPHS2 stomatin family member, podocin): score 0.33; CTD; 1 papers
- ALB (albumin): score 0.31; CTD; 1 papers
- AGT (angiotensinogen): score 0.30; CTD; 1 papers
- DES (desmin): score 0.30; CTD; 1 papers
- EDNRB (endothelin receptor type B): score 0.30; CTD; 1 papers
- ICAM1 (intercellular adhesion molecule 1): score 0.30; CTD; 1 papers
- ITGB2 (integrin subunit beta 2): score 0.30; CTD; 1 papers
- REN (renin): score 0.30; CTD; 2 papers
- SOD1 (superoxide dismutase 1): score 0.30; CTD; 1 papers
- HPSE (heparanase): score 0.30; CTD; 1 papers

Disease: Nephrosis
UMLS: C0027720
